2nd arch artery
Mus musculus, Alliance of Genome Resources curated wild-type expression

Identifier: EMAPA:16686
Parent terms: part of branchial arch artery
Aspect: anatomical structure

Genes expressed here (16):
- Ptprm (protein tyrosine phosphatase receptor type M): (TS15, knock-in reporter) PMID:12895029
- Ece1 (endothelin converting enzyme 1): (TS17, RNA in situ) PMID:9649553
- Epha4 (Eph receptor A4): (TS15, RNA in situ) PMID:11403717
- Cd34 (CD34 antigen): (TS14, RNA in situ) PMID:9310481
- Ephb1 (Eph receptor B1): (TS15, RNA in situ) PMID:11403717
- Pecam1 (platelet/endothelial cell adhesion molecule 1): (TS15, immunohistochemistry) PMID:9649553
- Foxc2 (forkhead box C2): (TS15, RNA in situ) PMID:9409679
- Efna1 (ephrin A1): (TS15, RNA in situ) PMID:9831653; (TS16, RNA in situ) PMID:9831653
- Srf (serum response factor): (TS19, RNA in situ) PMID:9218459
- Dact1 (dishevelled-binding antagonist of beta-catenin 1): (TS14, RNA in situ) PMID:16881060
- Foxo1 (forkhead box O1): (TS14, knock-in reporter) PMID:21397048
- Nsun2 (NOL1/NOP2/Sun domain family member 2): (TS15, RNA in situ) PMID:23816522
- Edn1 (endothelin 1): (TS15, RNA in situ) PMID:8575440; (TS17, RNA in situ) PMID:9649553
- Dact3 (dishevelled-binding antagonist of beta-catenin 3): (TS14, RNA in situ) PMID:16881060
- Ephb4 (Eph receptor B4): (TS15, RNA in situ) PMID:11403717
- Hand2 (heart and neural crest derivatives expressed 2): (TS15, RNA in situ) PMID:8533092
